Relations of Homo sapiens DDX51 in curated interaction databases, through Pathway Commons

DDX51 interacts with ABT1 (BioGRID) [PMID 33961781]; ADARB1 (BioGRID) [PMID 33961781]; ANLN (BioGRID) [PMID 31586073]; ANOS1 (BioGRID) [PMID 33961781]; APOBEC3C (BioGRID) [PMID 33961781]; AURKAIP1 (IntAct/BioGRID) [PMID 29568061]; BACE2 (BioGRID) [PMID 33961781]; C9orf78 (BioGRID) [PMID 35241646]; CASQ2 (IntAct/BioGRID) [PMID 26186194, 28514442, 33961781]; CBX6 (BioGRID) [PMID 33961781]; CCDC140 (BioGRID) [PMID 33961781]; CCDC59 (IntAct/BioGRID) [PMID 28514442, 33961781]; CCNF (BioGRID) [PMID 33729478]; CHD3 (BioGRID) [PMID 28977666]; CIT (BioGRID) [PMID 31586073]; DDRGK1 (BioGRID) [PMID 32807901]; DDX21 (BioGRID) [PMID 33961781]; DGKZ (BioGRID) [PMID 33961781]; DOT1L (BioGRID) [PMID 35850772]; EFL1 (BioGRID) [PMID 26344197]; ESR1 (IntAct/BioGRID) [PMID 31527615]; ESR2 (BioGRID) [PMID 29509190]; FGF13 (BioGRID) [PMID 33961781]; FGF3 (IntAct/BioGRID) [PMID 28514442, 33961781]; FGF8 (IntAct/BioGRID) [PMID 28514442, 33961781].
DDX51 interacts with FGFBP1 (BioGRID) [PMID 33961781]; FOXA1 (BioGRID) [PMID 27926873]; GAR1 (IntAct/BioGRID) [PMID 26496610]; GRWD1 (BioGRID) [PMID 29991511]; GTF3C2 (IntAct/BioGRID) [PMID 28514442, 33961781]; H2AB2 (BioGRID) [PMID 33961781]; H2AB3 (BioGRID) [PMID 33961781]; H4C1 (BioGRID) [PMID 30804502]; H4C11 (BioGRID) [PMID 30804502]; H4C12 (BioGRID) [PMID 30804502]; H4C13 (BioGRID) [PMID 30804502]; H4C14 (BioGRID) [PMID 30804502]; H4C15 (BioGRID) [PMID 30804502]; H4C16 (BioGRID) [PMID 30804502]; H4C2 (BioGRID) [PMID 30804502]; H4C3 (BioGRID) [PMID 30804502]; H4C4 (BioGRID) [PMID 30804502]; H4C5 (BioGRID) [PMID 30804502]; H4C6 (BioGRID) [PMID 30804502]; H4C8 (BioGRID) [PMID 30804502]; H4C9 (BioGRID) [PMID 30804502]; HNRNPD (IntAct/BioGRID) [PMID 26496610]; HNRNPH1 (BioGRID) [PMID 26760575]; IFI16 (BioGRID) [PMID 25693804, 31665637]; ILF3 (BioGRID) [PMID 33961781].
DDX51 interacts with KIF11 (IntAct/BioGRID) [PMID 26496610]; KIF14 (BioGRID) [PMID 31586073]; KIF20A (BioGRID) [PMID 31586073]; LMNB2 (BioGRID) [PMID 33961781]; MACROH2A2 (IntAct/BioGRID) [PMID 28514442, 33961781]; MAGEB2 (BioGRID) [PMID 33961781]; MCM7 (IntAct) [PMID 23764002]; MECP2 (IntAct/BioGRID) [PMID 28514442, 33961781]; MEN1 (BioGRID) [PMID 35850772]; MNDA (IntAct/BioGRID) [PMID 25665578]; MYC (IntAct/BioGRID) [PMID 21150319, 29467282, 36424410]; MYO18A (IntAct/BioGRID) [PMID 26496610]; NEIL1 (BioGRID) [PMID 33961781]; NEUROG3 (IntAct/BioGRID) [PMID 28514442]; NOL8 (IntAct/BioGRID) [PMID 28514442, 33961781]; NOP2 (BioGRID) [PMID 33961781]; NPM1 (IntAct/BioGRID) [PMID 28514442, 33961781]; NPM3 (BioGRID) [PMID 33961781]; NR3C1 (BioGRID) [PMID 31182584]; PARP1 (BioGRID) [PMID 34079125]; PCGF6 (BioGRID) [PMID 26186194]; PLEKHA4 (BioGRID) [PMID 31091453]; PLEKHO1 (IntAct/BioGRID) [PMID 28514442, 33961781]; POLR1G (BioGRID) [PMID 34079125]; PRC1 (BioGRID) [PMID 31586073].
DDX51 interacts with PRKRA (BioGRID) [PMID 33961781]; RARA (BioGRID) [PMID 28514442, 33961781]; RBM34 (IntAct/BioGRID) [PMID 28514442, 33961781]; RBM4 (IntAct/BioGRID) [PMID 28514442]; REXO4 (BioGRID) [PMID 33961781]; RNF2 (BioGRID) [PMID 24457600]; RPA3 (IntAct/BioGRID) [PMID 24981860]; RPL10A (BioGRID) [PMID 33961781]; RPL11 (BioGRID) [PMID 33961781]; RPL13 (BioGRID) [PMID 33961781]; RPL13A (BioGRID) [PMID 33961781]; RPL15 (BioGRID) [PMID 33961781]; RPL18 (IntAct/BioGRID) [PMID 28514442, 33961781]; RPL18A (IntAct/BioGRID) [PMID 28514442, 33961781]; RPL22 (BioGRID) [PMID 33961781]; RPL23AP32 (BioGRID) [PMID 33961781]; RPL28 (BioGRID) [PMID 33961781]; RPL3 (BioGRID) [PMID 33961781]; RPL36 (BioGRID) [PMID 33961781]; RPL4 (BioGRID) [PMID 33961781]; RPLP0 (BioGRID) [PMID 33961781]; RPS6 (IntAct/BioGRID) [PMID 29568061]; RRP8 (IntAct/BioGRID) [PMID 28514442, 33961781]; RSBN1 (IntAct/BioGRID) [PMID 28514442, 33961781]; SENP3 (BioGRID) [PMID 33961781].
DDX51 interacts with SIRT7 (BioGRID) [PMID 22586326]; SORT1 (IntAct/BioGRID) [PMID 26496610]; SRPK2 (IntAct/BioGRID) [PMID 32707033, 33961781]; SRSF5 (BioGRID) [PMID 33961781]; SRSF6 (BioGRID) [PMID 33961781]; SURF6 (BioGRID) [PMID 33961781]; TERT (BioGRID) [PMID 23741361]; TRIM67 (BioGRID) [PMID 36215168]; ZC3H18 (BioGRID) [PMID 29298432]; ZNF467 (BioGRID) [PMID 33961781]; ZNF512 (IntAct/BioGRID) [PMID 28514442, 33961781]; ZNF668 (BioGRID) [PMID 33961781].